# decreased sensitivity to xenobiotic induced morbidity/mortality

Organism: Mus musculus (genes given as human orthologs)
Source: Harmonizome dataset MPO Gene-Phenotype Associations
Set type: phenotype
Association: gene-phenotype associations from phenotyping studies of knockout mice
Measurement: association by various assays depending on phenotype

increase in the amount of a foreign compound required to cause death or diseased state (Mammalian Phenotype Ontology, MP_0009767)

Genes (30):
- TNFRSF1A (TNF receptor superfamily member 1A)
- MAP3K8 (mitogen-activated protein kinase kinase kinase 8)
- CYP1A1 (cytochrome P450 family 1 subfamily A member 1)
- IL33 (interleukin 33)
- SLCO1B3 (solute carrier organic anion transporter family member 1B3)
- GNAZ (G protein subunit alpha z)
- ACE (angiotensin I converting enzyme)
- CCL13 (C-C motif chemokine ligand 13)
- CAT (catalase)
- RASSF5 (Ras association domain family member 5)
- FCMR (Fc mu receptor)
- TNFRSF14 (TNF receptor superfamily member 14)
- OPRM1 (opioid receptor mu 1)
- AHR (aryl hydrocarbon receptor)
- DRD1 (dopamine receptor D1)
- NPY1R (neuropeptide Y receptor Y1)
- PELI1 (pellino E3 ubiquitin protein ligase 1)
- SOSTDC1 (sclerostin domain containing 1)
- CLEC4D (C-type lectin domain family 4 member D)
- CREB3L3 (cAMP responsive element binding protein 3 like 3)
- CYP2E1 (cytochrome P450 family 2 subfamily E member 1)
- CLEC4E (C-type lectin domain family 4 member E)
- CASP4 (caspase 4)
- FCER1G (Fc epsilon receptor Ig)
- A4GALT (alpha 1,4-galactosyltransferase (P1PK blood group))
- DNASE1 (deoxyribonuclease 1)
- APBA3 (amyloid beta precursor protein binding family A member 3)
- DRD2 (dopamine receptor D2)
- INSR (insulin receptor)
- MMP9 (matrix metallopeptidase 9)

Link: http://www.informatics.jax.org/searches/Phat.cgi?id=MP:0009767
